# familial hypercholanemia 2

Organism: Xenopus tropicalis
Source: Alliance of Genome Resources disease annotations
Evidence codes: IEA electronic annotation

A steroid inherited metabolic disorder characterized by persistently increased plasma levels of conjugated bile salts apparent from infancy that has material basis in homozygous or compound heterozygous mutation in the SLC10A1 gene on chromosome 14q24.

Associated genes (1):
- slc10a1 (solute carrier family 10 (sodium/bile acid cotransporter), member 1): implicated via orthology, IEA based on SLC10A1 (Hsa)

Identifier: DOID:0061182
Synonyms: FHCA2; NTCP deficiency; SLC10A1-RELATED CONDITION
Parent terms: is a autosomal recessive disease; is a Familial Hypercholanemia
